Organism: Homo sapiens
Source: Harmonizome dataset Roadmap Epigenomics Histone Modification Site Profiles
Set type: histone modification site profile
Association: gene-histone modification site profile associations by modification of histone near gene in cell or tissue
Measurement: histone DNA-binding by ChIP-seq

Genes (1176):
AASDH, ABCC10, ABCC2, ABHD14A, ABHD14A-ACY1, ABITRAM, ACACA, ACAD10, ACAD8, ACAD9, ACSF2, ACTA2, ADAM15, ADAMTS12, ADAMTS6, ADCK5, ADCY6, ADGRF3, ADH1B, ADHFE1, ADORA1, ADPGK, AGTPBP1, AHCYL2, AHI1,
AHI1-DT, AHSA1, AIMP1, AKAP7, AKT3, ALDH16A1, ALDH3A2, ALG1, ALG8, ALKBH1, ALMS1, ALYREF, AMBRA1, ANAPC15, ANAPC16, ANAPC2, ANAPC4, ANGPTL5, ANK3, ANKRA2, ANKRD39, ANKRD49, ANXA2R, AP5Z1, APBA3,
AQP11, ARB2A, ARFGAP2, ARHGAP23, ARHGAP42, ARK2C, ARL2, ARL2-SNX15, ARL2BP, ARL4D, ARL5C, ARL6, ARMC1, ARMC2, ASAP1-IT1, ASB16-AS1, ASB8, ATF6B, ATG16L2, ATG2A, ATG9A, ATP11B, ATP1A1-AS1, ATP5MK, ATP6V0E2,
ATP8B2, ATXN7L2, AVIL, B9D2, BANP, BATF2, BBS1, BCKDHA, BCL7B, BCS1L, BLM, BLMH, BLTP2, BLZF1, BMAL2, BMI1, BMP4, BPHL, BRAP, BRD10, BRF2, BSCL2, BST2, C15orf40, C17orf75,
C19orf48P, C1GALT1, C1orf50, C1QTNF1, C1R, C20orf96, C22orf23, C2CD3, C3orf38, C5orf34, C8orf33, C8orf48, C9orf163, CA14, CAAP1, CARD19, CARMIL1, CASTOR1, CAV2, CCBE1, CCDC134, CCDC15, CCDC157, CCDC34, CCDC39,
CCDC43, CCDC51, CCDC66, CCDC68, CCDC82, CCDC88A, CCN2, CCNF, CCNG1, CCR10, CCSER1, CDA, CDC123, CDC25A, CDC37, CDC6, CDCA5, CDH24, CDIN1, CDIPT, CDK5RAP2, CDK9, CDPF1, CDR2L, CEMIP,
CENPP, CENPW, CEP104, CEP131, CEP350, CEP76, CEP83, CEP97, CES3, CETN3, CFAP119, CFAP52, CFAP61, CFAP70, CFAP91, CFI, CFL1, CFL1P1, CGGBP1, CHAC2, CHD3, CHD6, CHD8, CHMP1A, CHPF,
CIART, CIBAR1-DT, CIDECP1, CIMIP6, CLCN6, CLHC1, CLP1, CMAHP, CMSS1, CNNM4, CNPPD1, COA4, COA5, COG8, COL12A1, COMMD2, COPG1, COPG2, COPS8, COQ10B, COX10, CPS1, CPSF1, CRIPT, CSNK1G1,
CSPP1, CTNNA3, CTNNBIP1, CTSK, CUTC, CYP39A1, CYRIB, CZIB, DACT1, DACT3, DAPK2, DBF4, DBF4B, DCAF17, DCBLD1, DCDC1, DCTD, DCTN3, DCTPP1, DDB1, DDIT3, DDO, DDX49, DDX60, DDX60L,
DEDD2, DENND11, DEPDC1, DEPDC1B, DEXI, DFFA, DFFB, DHDDS, DHFR, DHRS1, DHRS11, DHX30, DHX33, DHX57, DIO1, DKFZP434J0226, DKK2, DLG2, DLX5, DMAP1, DMRT2, DNAAF5, DNAI2, DNAJB14, DNAJC11,
DNAJC21, DNAJC24, DNAJC5, DNAJC7, DOCK7, DPH5, DPM1, DRC9, DRG1, DSCC1, DSTYK, DTWD1, DTX3, DUS2, DUSP12, DUSP19, DVL2, DXO, DYNC1H1, DYNC2I1, E2F2, E2F8, EAF1, EAF2, EBF2,
ECI2, ECM2, EEF1AKMT1, EEF1AKMT3, EEF1G, EEF2, EFCAB12, EGLN1, EID1, EIF2B4, EIF3I, EIF4ENIF1, EIF5B, EIF6, ELMOD1, ELMOD3, ELOF1, ELP1, ELP4, EMC1, EMC7, EML4, EMSY, ENGASE, ENPP2,
ENTR1, EOGT, EOMES, EP400P1, EPHA1, EPHA4, EPS8L3, ERBB2, ERC1, ERGIC3, ERH, ERLIN2, ETHE1, EXOC3, EXOC3-AS1, EXOC7, EXOSC4, EXOSC5, EXOSC8, EXT2, FABP5, FAHD2A, FAM131A, FAM13B, FAM161A,
FAM193B, FAM227B, FAM229B, FANCD2, FAP, FBXL6, FCHO2, FGF1, FGFR1OP2, FHAD1, FHIT, FKBP11, FKBP5, FLCN, FLJ33534, FLOT2, FNBP4, FNTA, FOXM1, FRA10AC1, FRRS1, FSBP, FST, FXYD1, FYRD1,
GAA, GABPB1, GABPB1-IT1, GABRA2, GADD45G, GAK, GALNT11, GALNT4, GANC, GAPVD1, GBF1, GBP4, GCA, GDF15, GFER, GFUS, GGCX, GIMAP4, GLE1, GLIPR1, GLMN, GLT8D1, GNAI3, GNB1L, GNG11,
GNPTG, GNRHR2, GOLGA1, GON4L, GOPC, GPALPP1, GPATCH11, GPATCH3, GPBAR1, GPER1, GPN3, GPR107, GPR137B, GPR52, GPR68, GPX1, GRK4, GRPEL1, GRWD1, GTF2F1, GTF2F2, GTF2H1, H2AC8, H2BC8, H3C8,
HARS1, HARS2, HCG25, HCN3, HDDC3, HECTD1, HECTD3, HELLS, HELQ, HEMK1, HEMK2, HGD, HIKESHI, HK3, HMBOX1, HMGCL, HMGCS2, HNRNPA1P10, HOMER1, HPD, HPS5, HSCB, HSD52, HSF1, HSPB9,
HTRA2, HYI, HYKK, IARS1, IBA57, ICAM5, ID3, IDH3B, IDO1, IFT172, IFT20, IFT27, IGFBP3, IGSF8, IL10, IL1B, ILK, IMMP1L, IMPACT, ING3, ING4, INHBA, INO80, INPP5B, INPP5F,
INPP5J, INTS13, IPO9, IQCB1, IQGAP3, IRAK4, ISG20L2, ITPA, JRKL, KAT14, KAT7, KATNB1, KCNJ8, KCNK6, KCTD13, KCTD18, KCTD20, KIAA0586, KIAA0753, KIAA1328, KIF20B, KLC4, KLF5, KLHDC3, KREMEN1,
KRT10-AS1, LARP6, LDLRAP1, LENG8, LETMD1, LGALS12, LIMA1, LIN9, LINC00111, LINC00324, LINC01547, LINC02693, LINC03042, LIPG, LMO3, LNPK, LOC100128398, LOC100128531, LOC100128714, LOC100129361, LOC100129931, LOC100131655, LOC100132215, LOC100132781, LOC100288181,
LOC100506178, LOC100506844, LOC100507250, LOC100507577, LOC284023, LOC285000, LOC339529, LOC339807, LOC389705, LOC400548, LOC401463, LOC643923, LOC730101, LPGAT1, LRBA, LRFN3, LRP11, LRP2, LRRC14, LRRC8C-DT, LRRCC1, LRSAM1, LSS, LTK, LUZP6,
LYRM2, LYSMD1, LYSMD3, MAD2L1, MAF1, MAN1B1, MAN2C1, MAP1S, MAP2K7, MAP4K2, MAP7, MAPK13, MAPK9, MAPKAPK5, MAPKAPK5-AS1, MATR3, MCM10, MDC1, MEAK7, MECOM, MED30, MET, METTL1, METTL25, METTL6,
METTL8, MFAP1, MGAT2, MGC16275, MGST2, MIB2, MIGA1, MIR103A2, MIR1181, MIR135B, MIR198, MIR2110, MIR2861, MIR3134, MIR3136, MIR3185, MIR3189, MIR3688-2, MIR3921, MIR3926-1, MIR3926-2, MIR3960, MIR4289, MIR4290, MIR4519,
MIR4526, MIR4646, MIR4657, MIR4665, MIR4706, MIR577, MIR648, MIR933, MIRLET7A1, MIRLET7BHG, MIS12, MIS18A, MKKS, MMAA, MMAB, MORN2, MORN5, MPP2, MPV17, MPV17L2, MRE11, MRM1, MRPL1, MRPL12, MRPL17,
MRPL20, MRPL30, MRPL55, MRPL58, MRPS18C, MRPS27, MRPS30, MRPS35, MRPS7, MRTO4, MS4A8, MSH2, MST1R, MTA3, MTERF1, MTHFR, MTHFS, MTIF2, MTNAP1, MTPN, MTRF1, MVK, MXRA7, MYD88, MYL6B,
MYLK4, MYO1C, MZF1, NAA15, NACC1, NAGK, NAGPA, NAIF1, NARF, NAXE, NCAPG2, NCAPH, NCAPH2, NCF4, NCKIPSD, NCSTN, NDUFA8, NDUFAF8, NDUFB10, NDUFB7, NDUFS1, NDUFS6, NDUFS8, NEDD4, NEK4,
NEU1, NFKBIB, NFRKB, NFYC, NHLRC2, NIPAL3, NISCH, NIT2, NKIRAS1, NKIRAS2, NKX3-2, NLGN1, NLRP1, NME7, NMT2, NOL8, NOP14, NOP2, NOP9, NR3C1, NRDE2, NSFL1C, NT5DC3, NTHL1, NUBP2,
NUDT15, NUF2, NUFIP1, NUP107, NUP133, NUP155, NUP93, NXF1, ODAD4, ODF2L, OGFOD3, OGN, OMD, OPA1, ORC2, ORC5, ORMDL3, OSGEPL1, OTUB2, OXCT1, P2RX1, P3H1, PACRGL, PACS1, PACSIN3,
PAM, PAN2, PANK1, PANK4, PAQR3, PARP14, PARP2, PARP3, PARP9, PATL1, PCCA, PCDH10, PCNA-AS1, PCSK7, PDCD11, PDCD2, PDHB, PDLIM7, PEPD, PEX11B, PEX13, PEX26, PFKM, PFN4, PGAM1,
PGAP3, PGLS, PGM1, PGM2L1, PHC2, PHF7, PHOSPHO1, PIAS3, PICK1, PIGF, PIGK, PIGM, PIGR, PIGW, PIK3IP1, PIN1, PKIA, PKNOX1, PLA2G12A, PLA2G15, PLAGL1, PLCB1, PLCD4, PLCE1, PLCXD2,
PLEKHG7, PLEKHM2, PLK1, PLOD3, PLRG1, PMM2, PMPCA, PNRC2, POLA2, POLE4, POLR1A, POLR1G, POLR2F, POP5, PPCS, PPFIBP1, PPFIBP2, PPHLN1, PPIL3, PPME1, PPP1CB, PPP1R13B, PPP1R13L, PRDM4, PRH1-PRR4,
PRICKLE4, PRKCSH, PROSER3, PROX1, PRP4K, PRPF6, PRXL2A, PSEN1, PSMC3IP, PSMC4, PSMD13, PSMD3, PSMD9, PTBP2, PTCD2, PTCD3, PTGIR, PTGR2, PTPN6, PTTG1, PTTG1IP, PUS7L, PXT1, QARS, QDPR,
QNG1, QTMAN, RAB2B, RALA, RALBP1, RAMAC, RANBP1, RANGRF, RAVER1, RBM20, RBM27, RBM43, RBM7, RBM8A, RCBTB1, RCHY1, RECQL4, RELL1, RERG, RETREG1, RETSAT, RFC4, RGS5, RHNO1, RHOF,
RNASET2, RNF152, RNF167, RNF186, RNF214, RNF217-AS1, RNF38, RNF4, RNF44, RNFT2, RNGTT, ROBO3, ROGDI, RPAP2, RPL12, RPL22, RPL28, RPL36AL, RPLP2, RPP30, RPPH1, RPS27A, RPS6KB1, RRAGC, RRP8,
RRP9, RTCA, RTF2, RTL10, RTTN, RUSC2, RUSF1, SAMD8, SARM1, SASS6, SCAI, SCMH1, SCNM1, SCO2, SCOC, SCRN2, SCYL1, SDC3, SDE2, SDF2L1, SDHAF1, SEC11A, SEC16A, SEC24C, SEC61G,
SENP1, SENP2, SERGEF, SERPINB8, SF3A1, SFXN4, SGCB, SGO2, SGTA, SH3BGRL2, SH3TC2, SHARPIN, SHC4, SHISA5, SHMT2, SHQ1, SIAE, SIKE1, SIPA1L3, SIRPB2, SIRT2, SIRT7, SKA1, SLC12A6, SLC13A3,
SLC1A3, SLC20A1, SLC25A11, SLC25A18, SLC25A27, SLC25A40, SLC27A1, SLC2A4, SLC30A9, SLC35E1, SLC35F5, SLC39A9, SLC41A1, SLC43A3, SLC49A4, SLC4A4, SLC4A7, SLC52A2, SLC67A2, SLC6A9, SLC71A1, SLEAR, SLF2, SLIRP, SLX4,
SMCR5, SMIM15, SMUG1, SNAP47, SNHG4, SNORA29, SNORA33, SNORA37, SNORA3B, SNORA4, SNORA44, SNORA6, SNORA61, SNORA63, SNORA68, SNORA70G, SNORA7B, SNORD100, SNORD28, SNORD32A, SNORD42B, SNORD45B, SNORD46, SNORD54, SNORD68,
SNORD74, SNORD75, SNORD83A, SNORD97, SNRNP40, SNRNP48, SNX17, SNX29, SNX32, SOD3, SORD, SPAST, SPATA33, SPCS1, SPICE1, SPNS2, SPRING1, SPSB3, SRD5A3, SRP72, SRPK1, SRXN1, SSH2, SSNA1, ST3GAL5,
ST6GALNAC3, STARD5, STBD1, STPG1, STRIP1, STUM, STX18, STX8, SUB1, SUCLG1, SUV39H2, SYVN1, SZRD1, TAAR3P, TACO1, TADA2A, TAF12, TAF13, TAF9, TAX1BP3, TBCEL, TBR1, TCHP, TECPR1, TEN1,
TEN1-CDK3, TEPSIN, TESK1, TEX22, TEX9, TFF3, TFIP11, TGS1, THAP6, THAP7-AS1, THBS3, THEM6, THPO, THYN1, TIMM29, TIMM9, TIRAP, TKFC, TLCD3A, TM4SF1, TM9SF1, TM9SF2, TMEFF2, TMEM11, TMEM128,
TMEM139, TMEM140, TMEM161B, TMEM168, TMEM175, TMEM186, TMEM216, TMEM222, TMEM234, TMEM237, TMEM68, TMEM86A, TMEM91, TMUB2, TNFAIP3, TNFSF13B, TNFSF15, TNFSF4, TNIP2, TOMM5, TOPBP1, TOPORS, TOX4, TPGS2, TPRKB,
TRAF3, TRAPPC12, TRIM11, TRIM23, TRIM56, TRMT10C, TRMT13, TRMT2A, TSEN2, TSPAN31, TSR3, TTBK2, TTC13, TTC29, TTC3, TTC38, TTC39B, TTC7A, TTLL3, TTPAL, TTYH3, TUBD1, TUBE1, TUBGCP6, TUFM,
TWNK, TXNDC17, UBLCP1, UBR3, UBXN1, UCP1, UFL1, UGT1A1, UNC50, UNC5B, UQCRQ, URB1, URB1-DT, UROD, USF1, USP49, USP5, UTP15, VCF1, VEGFB, VIPAS39, VLDLR, VPS13B, VPS18, VPS50,
VWA5A, WASF2, WDFY1, WDR4, WDR41, WDR48, WIPI1, WNT5A, XAB2, XRCC2, XRN2, XTBD1, YAE1, YBX2, YIPF2, YTHDC2, ZBED11, ZBTB39, ZCCHC17, ZCCHC4, ZCCHC9, ZCRB1, ZDHHC12, ZDHHC21, ZDHHC6,
ZFP30, ZFP69B, ZFPL1, ZFYVE26, ZMAT2, ZMYND12, ZNF143, ZNF148, ZNF174, ZNF181, ZNF2, ZNF226, ZNF260, ZNF266, ZNF300, ZNF302, ZNF319, ZNF322, ZNF358, ZNF420, ZNF436, ZNF444, ZNF445, ZNF446, ZNF500,
ZNF513, ZNF530, ZNF574, ZNF579, ZNF580, ZNF583, ZNF584, ZNF593, ZNF616, ZNF624, ZNF629, ZNF646, ZNF668, ZNF7, ZNF747, ZNF763, ZNF778, ZNF780B, ZNF8, ZNF804A, ZNF816, ZNF816-ZNF321P, ZNF875, ZNHIT1, ZSCAN25,
ZSCAN32

Gene set: H3K4me1_Duodenum Smooth Muscle
